tRNA thio-modification
Caenorhabditis elegans, Gene Ontology annotations

The addition a sulfur atom to a nucleotide in a tRNA molecule.

Identifier: GO:0034227
Synonyms: tRNA thiolation
Parent terms: is a tRNA modification
Child terms with annotated genes: tRNA wobble position uridine thiolation (11); mitochondrial tRNA thio-modification (1)
Aspect: biological process
Evidence codes: IEA electronic annotation; IMP mutant phenotype; ISS sequence or structural similarity

Genes annotated directly (4):
- tut-1 (Cytoplasmic tRNA 2-thiolation protein 1): involved in, IMP PMID:19145231; IEA; ISS
- tut-2 (Cytoplasmic tRNA 2-thiolation protein 2): involved in, IEA; ISS
- moc-3 (Molybdopterin-synthase sulfurtransferase): involved in, IEA
- urm-1 (Ubiquitin-related modifier 1 homolog): involved in, IEA

Further genes annotated to more specific terms (8):
mpst-1, mpst-2, mpst-3, mpst-4, mpst-5, mpst-6, mpst-7, mttu-1
